Relations of Homo sapiens CBR3 in curated interaction databases, through Pathway Commons

CBR3 interacts with ABCE1 (BioGRID) [PMID 25659154]; ARIH2 (IntAct/BioGRID/HPRD) [PMID 16169070]; BICD2 (IntAct/BioGRID) [PMID 32296183, 35914814]; BTBD9 (IntAct/BioGRID) [PMID 26186194, 28514442, 33961781]; CBR1 (IntAct/BioGRID) [PMID 26496610, 28514442, 33961781]; CCNL2 (IntAct/BioGRID) [PMID 26496610]; CCR1 (BioGRID) [PMID 33961781]; DCUN1D1 (IntAct/BioGRID) [PMID 21145461]; ELF3 (BioGRID) [PMID 15075319]; EWSR1 (BioGRID) [PMID 24999758]; GABARAP (IntAct) [PMID 20562859]; GABARAPL1 (IntAct) [PMID 20562859]; IMMP1L (IntAct/BioGRID) [PMID 31617661]; IMMP2L (IntAct/BioGRID) [PMID 31617661]; LDLR (IntAct/BioGRID) [PMID 26496610]; MBNL1 (BioGRID) [PMID 33961781]; MKI67 (IntAct/BioGRID) [PMID 26496610]; NDUFS3 (BioGRID) [PMID 27499296]; NEK4 (IntAct/BioGRID) [PMID 25798074]; PINK1 (BioGRID) [PMID 33961781]; PLEKHA4 (BioGRID) [PMID 31091453]; PRKN (BioGRID) [PMID 35256949]; RAB35 (IntAct/BioGRID/HPRD) [PMID 16169070]; RABIF (BioGRID) [PMID 26344197]; RANBP9 (IntAct) [PMID 35914814].
CBR3 interacts with RIOK1 (BioGRID) [PMID 21081503]; RPN2 (BioGRID) [PMID 36168628]; RPS10 (IntAct/BioGRID) [PMID 26496610]; S100A10 (IntAct) [PMID 35914814]; SARAF (BioGRID) [PMID 33961781]; SDCBP (IntAct/BioGRID) [PMID 25416956, 25910212, 31515488, 32296183]; SGK1 (IntAct) [PMID 17353931]; SHARPIN (BioGRID) [PMID 28775156]; SSUH2 (BioGRID) [PMID 33961781]; TRIM67 (BioGRID) [PMID 36215168]; TUBB (BioGRID) [PMID 34079125]; UBC (BioGRID) [PMID 23314748]; UPK1A (BioGRID) [PMID 33961781]; USP3 (IntAct/BioGRID) [PMID 19615732]; ZBTB18 (IntAct/BioGRID) [PMID 36414381].